Organism: Caenorhabditis elegans
Source: WormEnrichr library GO Biological Process GeneRIF Predicted zscore
Set type: genes predicted for the term from their co-expression with genes already linked to it

Genes (200):
acly-2 ani-2 ani-3 B0001.2 B0250.7 bath-11 bath-12 bath-14 bath-19 bath-21 bath-3 bath-34 bath-7 btb-20 C08F11.7 C09D4.4 C13B4.1 C14B1.7 C14C11.2 C16A11.3 C16A11.4 C16A11.5 C16C8.12 C16C8.21 C18H2.2
C27D9.1 C27F2.7 C28A5.1 C30G12.6 catp-6 cbd-1 cdk-11.1 ceh-92 chs-1 cin-4 clk-2 cogc-2 cpg-4 D1044.6 D2005.4 D2023.6 dars-2 dcaf-1 ddx-19 deps-1 dgtr-1 disl-2 dna-2 duo-1 ego-1
ekl-6 exo-1 F01G4.4 F30F8.1 F44E7.4 F45F2.10 F52C6.3 F54D10.4 F54D5.2 F54D5.9 F54E12.2 F55G1.6 F59A3.2 F59H6.2 fan-1 fask-1 fbf-1 fbf-2 fbxa-121 fbxa-122 fbxa-129 fbxa-197 fbxa-198 fbxa-212 fbxa-217
fem-1 gla-3 gldi-6 glh-2 glp-1 H04D03.2 H05L14.2 hda-6 herd-1 heri-1 him-19 him-3 him-6 hpo-40 hrde-1 hrpk-2 htp-3 ima-2 ints-11 ints-2 ints-4 inx-14 K05C4.4 K08F4.3 K09D9.12
K11H3.4 K11H3.8 K12D12.5 kca-1 klp-19 lotr-1 lrg-1 lrpr-1 M01F1.8 M116.5 madf-8 memi-1 memi-2 mip-1 mip-2 mre-11 msh-5 msh-6 mut-7 nefr-1 nfx-1 nhr-249 nkcc-1 nos-1 npp-12
npp-16 npp-9 ntl-2.2 ocrl-1 oops-1 parp-1 pgl-2 pid-4 pid-5 plk-2 pms-2 polq-1 ppw-2 prde-1 prg-1 R06C7.2 R07B7.2 R10H10.7 R119.1 R11A8.1 rad-54.L rec-8 rev-3 rme-2 rmh-1
rnp-8 rpap-2 rrf-3 rsa-2 rtel-1 sart-3 sdha-2 sep-1 slfl-4 smc-6 such-1 syp-5 T05H10.1 T11G6.5 T12C9.7 T13F2.6 T14B4.1 T26A5.2 tat-3 toca-2 trm-1 vha-7 viln-1 vps-35 vps-51
vps-8 W05F2.6 W06A11.4 wago-1 wago-4 wrn-1 xnd-1 Y32B12B.4 Y37H2A.18 Y37H2A.7 Y48G1BL.5 Y53C10A.1 Y53C12A.11 Y54G11A.3 Y57A10A.1 Y57A10A.4 Y82E9BR.2 ythc-2 ZC317.7 zim-3 zipt-7.1 ZK616.5 ZK973.1 ztf-1 zyg-9

Gene set: negative regulation of Ras protein signal transduction (GO:0046580)
